GO0060291 long term synaptic potentiation
Rattus norvegicus, miEAA, miRWalk GO mature

microRNAs (3):
rno-miR-132-3p, rno-miR-21-5p, rno-miR-494-3p
